# regulation of fibroblast growth factor receptor signaling pathway

Organism: Macaca mulatta
Source: Gene Ontology annotations
Aspect: biological process
Evidence codes: IBA biological aspect of ancestor; IEA electronic annotation

Any process that modulates the frequency, rate or extent of fibroblast growth factor receptor signaling pathway activity.

Genes annotated directly (4):
- CNPY1 (canopy FGF signaling regulator 1): involved in, IBA
- LRIT3 (leucine rich repeat, Ig-like and transmembrane domains 3): involved in, IEA
- NOG (noggin): involved in, IEA
- SULF1 (sulfatase 1): involved in, IEA

Further genes annotated to more specific terms (13):
CREB3L1 DSTYK GPC1 ITGB1 PRKD2 SHISA2 SMOC2 SPRY1 SPRY2 SPRY3 SPRY4 SULF2 THBS1

Identifier: GO:0040036
Synonyms: regulation of FGF receptor signaling pathway; regulation of FGF receptor signalling pathway; regulation of FGFR signaling pathway
Parent terms: is a regulation of signal transduction; is a regulation of cellular response to growth factor stimulus
Regulates: regulates fibroblast growth factor receptor signaling pathway
Child terms with annotated genes: negative regulation of fibroblast growth factor receptor signaling pathway (10); positive regulation of fibroblast growth factor receptor signaling pathway (4)
